Organism: Homo sapiens
Source: Harmonizome dataset GO Biological Process Annotations 2025
Set type: biological process
Association: gene-biological process associations from curated gene annotations
Measurement: association by literature curation

Genes (18):
- ASIC1 (acid sensing ion channel subunit 1)
- ASIC2 (acid sensing ion channel subunit 2)
- ASIC3 (acid sensing ion channel subunit 3)
- CALHM1 (calcium homeostasis modulator 1)
- CALHM3 (calcium homeostasis modulator 3)
- CD36 (CD36 molecule (CD36 blood group))
- GNAT3 (G protein subunit alpha transducin 3)
- ITPR3 (inositol 1,4,5-trisphosphate receptor type 3)
- PKD1L3 (polycystin 1 like 3, transient receptor potential channel interacting)
- PKD2L1 (polycystin 2 like 1, transient receptor potential cation channel)
- SCNN1A (sodium channel epithelial 1 subunit alpha)
- SCNN1B (sodium channel epithelial 1 subunit beta)
- SCNN1D (sodium channel epithelial 1 subunit delta)
- SCNN1G (sodium channel epithelial 1 subunit gamma)
- TAS1R1 (taste 1 receptor member 1)
- TAS1R2 (taste 1 receptor member 2)
- TAS1R3 (taste 1 receptor member 3)
- TAS2R60 (taste 2 receptor member 60)

Set: sensory perception of taste
The series of events required for an organism to receive a gustatory stimulus, convert it to a molecular signal, and recognize and characterize the signal. Gustation involves the direct detection of chemical composition, usually through contact with chemoreceptor cells. This is a neurological process. (Gene Ontology, GO_0050909)
Link: http://amigo.geneontology.org/amigo/term/GO:0050909
